# leaf procambium, leaf (part 3 of 3)

Organism: Oryza sativa
Source: Plant Cell Marker DataBase
Tissue: leaf

Markers, scrna-seq evidence, continued:
LOC_Os03g38950, LOC_Os03g43800, LOC_Os09g28910, LOC_Os02g52960, LOC_Os08g32850, LOC_Os06g40360, LOC_Os02g52880, LOC_Os07g10720, LOC_Os04g51454, LOC_Os05g19570, LOC_Os02g44870, LOC_Os10g35370, LOC_Os02g09590, LOC_Os09g20579, LOC_Os02g56460, LOC_Os10g21590, LOC_Os12g33958, LOC_Os03g24600, LOC_Os08g31810, LOC_Os01g45750, LOC_Os01g72970, LOC_Os07g32380, LOC_Os02g26790, LOC_Os02g13260, LOC_Os04g35570,
LOC_Os10g42830, LOC_Os01g53990, LOC_Os10g30520, LOC_Os02g06700, LOC_Os01g09280, LOC_Os09g35670, LOC_Os03g49600, LOC_Os02g01450, LOC_Os09g04680, LOC_Os10g28200, LOC_Os04g47120, LOC_Os06g07760, LOC_Os03g04440, LOC_Os11g44810, LOC_Os10g17489, LOC_Os01g26070, LOC_Os04g52540, LOC_Os04g59150, LOC_Os02g02940, LOC_Os01g38480, LOC_Os06g13820, LOC_Os01g43750, LOC_Os01g15970, LOC_Os04g56470, LOC_Os07g47460,
LOC_Os10g38276, LOC_Os04g21110, LOC_Os09g15044, LOC_Os04g55640, LOC_Os04g16740, LOC_Os01g54700, LOC_Os02g57280, LOC_Os02g02780, LOC_Os03g14530, LOC_Os05g01110, LOC_Os04g50204, LOC_Os12g19381, LOC_Os03g01320, LOC_Os03g28080, LOC_Os04g42020, LOC_Os05g32310, LOC_Os08g01830, LOC_Os01g32750, LOC_Os06g35650, LOC_Os07g48010, LOC_Os03g02040, LOC_Os06g46065, LOC_Os02g39300, LOC_Os01g03650, LOC_Os01g62820,
LOC_Os02g41520, LOC_Os05g03140, LOC_Os11g25160, LOC_Os07g37580, LOC_Os02g39290, LOC_Os04g45090, LOC_Os04g53930, LOC_Os01g01280, LOC_Os03g12990, LOC_Os12g38910, LOC_Os10g39520, LOC_Os10g40490, LOC_Os02g04520, LOC_Os07g47640, LOC_Os11g11980, LOC_Os08g23180, LOC_Os07g48430, LOC_Os06g45140, LOC_Os05g13440, LOC_Os05g16054, LOC_Os06g51480, LOC_Os09g31130, LOC_Os03g11100, LOC_Os07g43870, LOC_Os06g19070,
LOC_Os02g58450, LOC_Os03g50510, LOC_Os06g45950, LOC_Os02g17280, LOC_Os03g05200, LOC_Os03g50450, LOC_Os02g15900, LOC_Os04g56530, LOC_Os06g09270, LOC_Os10g40410, LOC_Os09g32030, LOC_Os07g47990, LOC_Os02g49780, LOC_Os12g04290, LOC_Os02g57260, LOC_Os02g50600, LOC_Os02g55630, LOC_Os01g62300, LOC_Os06g05284, LOC_Os01g67500, LOC_Os02g39570, LOC_Os09g28470, LOC_Os03g55280, LOC_Os05g24684, LOC_Os07g07440,
LOC_Os03g04370, LOC_Os01g70190, LOC_Os02g47780, LOC_Os07g08000, LOC_Os03g58110, LOC_Os03g62340, LOC_Os02g34560, LOC_Os08g04130, LOC_Os04g43310, LOC_Os01g71790, LOC_Os05g48030, LOC_Os02g41680, LOC_Os03g47740, LOC_Os01g40580, LOC_Os10g35990, LOC_Os07g35290, LOC_Os09g29460, LOC_Os06g04510, LOC_Os10g25400, LOC_Os04g48850, LOC_Os07g06590, LOC_Os02g52810, LOC_Os04g52300, LOC_Os03g52660, LOC_Os06g40704,
LOC_Os11g07120, LOC_Os03g36750, LOC_Os01g56630, LOC_Os01g27020, LOC_Os01g36860, LOC_Os04g44300, LOC_Os03g07994, LOC_Os08g02410, LOC_Os04g59480, LOC_Os02g48110, LOC_Os02g35770, LOC_Os04g41560, LOC_Os05g42000, LOC_Os08g33120, LOC_Os12g14070, LOC_Os07g02850, LOC_Os01g15010, LOC_Os03g29980, LOC_Os04g56520, LOC_Os01g03940, LOC_Os12g04150, LOC_Os12g34012, LOC_Os10g41410, LOC_Os04g16874, LOC_Os02g39390,
LOC_Os01g09300, LOC_Os12g36060, LOC_Os02g50290, LOC_Os02g40514, LOC_Os02g53140, LOC_Os03g12370, LOC_Os04g30760, LOC_Os07g32570, LOC_Os05g05780, LOC_Os11g04670, LOC_Os03g20290, LOC_Os10g38040, LOC_Os01g68710, LOC_Os02g47620, LOC_Os02g21250, LOC_Os04g21710, LOC_Os03g55870, LOC_Os12g38720, LOC_Os02g13380, LOC_Os01g68480, LOC_Os02g32970, LOC_Os02g05030, LOC_Os12g05110, LOC_Os05g37330, LOC_Os03g06630,
LOC_Os07g32010, LOC_Os03g01910, LOC_Os11g37100, LOC_Os10g38630, LOC_Os05g41370, LOC_Os03g18820, LOC_Os03g45220, LOC_Os06g40650, LOC_Os05g29030, LOC_Os01g49920, LOC_Os07g37030, LOC_Os01g40470, LOC_Os03g13540, LOC_Os03g17000, LOC_Os03g05620, LOC_Os02g36340, LOC_Os09g38670, LOC_Os04g59040, LOC_Os05g37390, LOC_Os03g25040, LOC_Os05g01280, LOC_Os09g32730, LOC_Os07g05470, LOC_Os12g11830, LOC_Os03g46730,
LOC_Os06g34830, LOC_Os12g14080, LOC_Os02g11720, LOC_Os07g48290, LOC_Os02g07910, LOC_Os07g04550, LOC_Os01g70270, LOC_Os09g26310, LOC_Os05g46840, LOC_Os06g47220, LOC_Os04g39600, LOC_Os10g08930, LOC_Os07g08410, LOC_Os01g56790, LOC_Os05g07940, LOC_Os12g38970, LOC_Os10g41190, LOC_Os01g58790, LOC_Os09g23340, LOC_Os07g37240, LOC_Os05g51590, LOC_Os03g14880, LOC_Os11g02240, LOC_Os01g64860, LOC_Os04g49460,
LOC_Os01g13030, LOC_Os08g29370, LOC_Os01g61060, LOC_Os08g01930, LOC_Os04g52700, LOC_Os02g42700, LOC_Os04g35180, LOC_Os03g55150, LOC_Os02g02050, LOC_Os02g01360, LOC_Os01g04370, LOC_Os04g35240, LOC_Os04g50970, LOC_Os01g53470, LOC_Os01g63890, LOC_Os03g29250, LOC_Os02g12350, LOC_Os07g08770, LOC_Os01g19020, LOC_Os05g13904, LOC_Os03g42110, LOC_Os08g37760, LOC_Os05g46720, LOC_Os12g29550, LOC_Os02g02700,
LOC_Os01g43070, LOC_Os03g36960, LOC_Os07g46030, LOC_Os11g29290, LOC_Os12g18640, LOC_Os02g39790, LOC_Os01g16030, LOC_Os04g01980, LOC_Os09g32240, LOC_Os01g12530, LOC_Os06g48160, LOC_Os12g02250, LOC_Os03g63700, LOC_Os04g01300, LOC_Os07g44040, LOC_Os06g06410, LOC_Os05g03480, LOC_Os03g10320, LOC_Os07g14090, LOC_Os06g46366, LOC_Os01g51870, LOC_Os03g57340, LOC_Os03g10370, LOC_Os09g10000, LOC_Os01g02940,
LOC_Os03g18454, LOC_Os11g47809, LOC_Os01g58400, LOC_Os01g50100, LOC_Os02g02410, LOC_Os03g13460, LOC_Os01g54560, LOC_Os03g15530, LOC_Os04g28850, LOC_Os08g32130, LOC_Os03g61500, LOC_Os02g55610, LOC_Os07g31490, LOC_Os04g40600, LOC_Os02g33710, LOC_Os03g08050, LOC_Os01g08440, LOC_Os01g11240, LOC_Os10g42130, LOC_Os08g04360, LOC_Os07g08030, LOC_Os03g44450, LOC_Os08g43480, LOC_Os06g11290, LOC_Os03g17540,
LOC_Os01g15979, LOC_Os08g42570, LOC_Os01g13660, LOC_Os03g46660, LOC_Os12g38110, LOC_Os03g06040, LOC_Os09g06770, LOC_Os06g05380, LOC_Os04g52180, LOC_Os06g11030, LOC_Os07g38620, LOC_Os04g38450, LOC_Os01g43844, LOC_Os02g07690, LOC_Os01g03390, LOC_Os07g19444, LOC_Os01g08430, LOC_Os03g60250, LOC_Os03g18810, LOC_Os02g53420, LOC_Os08g26870, LOC_Os02g06910, LOC_Os06g38190, LOC_Os03g22780, LOC_Os01g54860,
LOC_Os05g48900, LOC_Os10g09240, LOC_Os01g06740, LOC_Os03g20440, LOC_Os08g43320, LOC_Os05g04490, LOC_Os02g38840, LOC_Os01g02290, LOC_Os08g33380, LOC_Os04g40310, LOC_Os01g12880, LOC_Os01g66360, LOC_Os10g42439, LOC_Os02g07260, LOC_Os07g42520, LOC_Os06g44160, LOC_Os08g09240, LOC_Os08g38880, LOC_Os07g24190, LOC_Os03g11360, LOC_Os01g56580, LOC_Os09g25900, LOC_Os02g49680, LOC_Os03g12510, LOC_Os08g09340,
LOC_Os03g13614, LOC_Os05g02220, LOC_Os02g39630, LOC_Os05g36070, LOC_Os08g27070, LOC_Os02g15340, LOC_Os07g10970, LOC_Os08g35420, LOC_Os08g43190, LOC_Os01g72000, LOC_Os01g41240, LOC_Os12g37690, LOC_Os12g05440, LOC_Os06g45500, LOC_Os03g22790, LOC_Os06g42000, LOC_Os05g39720, LOC_Os04g28250, LOC_Os10g35070, LOC_Os11g05290, LOC_Os11g07916, LOC_Os11g29140, LOC_Os09g35780, LOC_Os09g33500, LOC_Os11g47520,
LOC_Os05g40770, LOC_Os01g07780, LOC_Os08g44450, LOC_Os02g31290, LOC_Os07g46990, LOC_Os08g04210, LOC_Os06g05000, LOC_Os01g57958, LOC_Os11g04500, LOC_Os02g39200, LOC_Os08g06140, LOC_Os12g37910, LOC_Os05g13620, LOC_Os04g52830, LOC_Os03g18200, LOC_Os11g07600, LOC_Os05g04530, LOC_Os02g33060, LOC_Os04g58860, LOC_Os03g17810, LOC_Os01g17240, LOC_Os07g11070, LOC_Os01g26940, LOC_Os08g41780, LOC_Os04g52550,
LOC_Os08g36970, LOC_Os06g12230, LOC_Os07g33780, LOC_Os06g22654, LOC_Os04g45590, LOC_Os04g38870, LOC_Os02g05330, LOC_Os03g58580, LOC_Os03g06580, LOC_Os12g17910, LOC_Os05g04700, LOC_Os02g32980, LOC_Os03g25750, LOC_Os06g50300, LOC_Os04g45020, LOC_Os04g42930, LOC_Os05g29974, LOC_Os09g33530, LOC_Os07g31884, LOC_Os07g48710, LOC_Os03g61740, LOC_Os09g20220, LOC_Os08g02370, LOC_Os08g37320, LOC_Os02g05630,
LOC_Os07g37730, LOC_Os11g02820, LOC_Os04g48830, LOC_Os05g45020, LOC_Os02g02530, LOC_Os04g09570, LOC_Os03g11990, LOC_Os04g55660, LOC_Os12g38490, LOC_Os08g41100, LOC_Os01g25560, LOC_Os01g61510, LOC_Os08g33680, LOC_Os06g49640, LOC_Os11g37050, LOC_Os04g47450, LOC_Os04g49540, LOC_Os01g41710, LOC_Os05g49170, LOC_Os05g02530, LOC_Os01g22870, LOC_Os11g31650, LOC_Os11g47560, LOC_Os06g45660, LOC_Os09g35910,
LOC_Os05g48820, LOC_Os05g08920, LOC_Os11g37970, LOC_Os07g46640, LOC_Os04g23140, LOC_Os11g04990, LOC_Os01g54510, LOC_Os05g33730, LOC_Os02g34580, LOC_Os01g72530, LOC_Os03g02260, LOC_Os03g58020, LOC_Os03g16030, LOC_Os04g59520, LOC_Os11g41150, LOC_Os01g57720, LOC_Os07g47590, LOC_Os02g34650, LOC_Os04g55410, LOC_Os07g45060, LOC_Os05g46510, LOC_Os11g29500, LOC_Os09g27830, LOC_Os09g20630, LOC_Os03g45710,
LOC_Os07g09330, LOC_Os06g37140, LOC_Os02g15230, LOC_Os02g32580, LOC_Os07g45400, LOC_Os01g32870, LOC_Os06g09679, LOC_Os03g12470, LOC_Os01g73120, LOC_Os06g45300, LOC_Os10g37500, LOC_Os05g51630, LOC_Os01g64570, LOC_Os11g30360, LOC_Os05g41540, LOC_Os01g02920, LOC_Os02g51910, LOC_Os08g03520, LOC_Os04g57320, LOC_Os03g19020, LOC_Os11g40410, LOC_Os05g10930, LOC_Os02g43850, LOC_Os03g20970, LOC_Os01g61044,
LOC_Os01g71690, LOC_Os01g62380, LOC_Os07g38300, LOC_Os01g43870, LOC_Os09g07900, LOC_Os01g45720, LOC_Os06g47200, LOC_Os03g63450, LOC_Os03g52910, LOC_Os07g14150, LOC_Os12g38010, LOC_Os08g35740, LOC_Os05g48760, LOC_Os03g64050, LOC_Os02g05830, LOC_Os02g35010, LOC_Os06g19730, LOC_Os08g42390, LOC_Os01g66250, LOC_Os03g50870, LOC_Os10g39120, LOC_Os03g53190, LOC_Os10g32520, LOC_Os01g18080, LOC_Os03g55070,
LOC_Os06g07830, LOC_Os08g43540, LOC_Os02g47970, LOC_Os09g36976, LOC_Os05g34150, LOC_Os06g39140, LOC_Os03g48710, LOC_Os10g30150, LOC_Os03g13170, LOC_Os02g07110, LOC_Os04g38880, LOC_Os08g30740, LOC_Os04g38600, LOC_Os08g01890, LOC_Os12g38150, LOC_Os11g10290, LOC_Os06g04399, LOC_Os04g32950, LOC_Os06g47350, LOC_Os01g38530, LOC_Os01g16190, LOC_Os09g36350, LOC_Os04g26910, LOC_Os03g50560, LOC_Os02g38060,
LOC_Os04g40850, LOC_Os02g45380, LOC_Os10g27230, LOC_Os01g64540, LOC_Os07g48780, LOC_Os05g07300, LOC_Os06g50390, LOC_Os01g03340, LOC_Os05g37400, LOC_Os10g30580, LOC_Os02g48720, LOC_Os03g11460, LOC_Os03g21840, LOC_Os01g12750, LOC_Os04g35920, LOC_Os06g11130, LOC_Os05g05670, LOC_Os01g72910, LOC_Os02g24598, LOC_Os05g14180, LOC_Os05g33880, LOC_Os01g37040, LOC_Os01g25540, LOC_Os03g57200, LOC_Os02g42020,
LOC_Os09g23150, LOC_Os10g07080, LOC_Os10g25000, LOC_Os08g44770, LOC_Os05g06390, LOC_Os04g42134, LOC_Os08g22864, LOC_Os04g55650, LOC_Os06g06780, LOC_Os10g34730, LOC_Os11g42290, LOC_Os03g56670, LOC_Os09g14610, LOC_Os07g33680, LOC_Os01g57470, LOC_Os02g01070, LOC_Os02g02890, LOC_Os05g46200, LOC_Os01g64440, LOC_Os03g56300, LOC_Os07g18930, LOC_Os02g21300, LOC_Os06g08480, LOC_Os09g37012, LOC_Os05g25650,
LOC_Os11g05930, LOC_Os01g02139, LOC_Os02g42585, LOC_Os07g36190, LOC_Os07g01600, LOC_Os02g29550, LOC_Os02g52010, LOC_Os02g56030, LOC_Os03g53340, LOC_Os04g33630, LOC_Os11g42500, LOC_Os10g42620, LOC_Os02g22380, LOC_Os05g27930, LOC_Os05g47650, LOC_Os01g15320, LOC_Os06g04990, LOC_Os03g25270, LOC_Os11g18947, LOC_Os12g02370, LOC_Os05g06440, LOC_Os03g15460, LOC_Os08g19830, LOC_Os01g07310, LOC_Os04g45520,
LOC_Os07g40630, LOC_Os04g24410, LOC_Os02g19820, LOC_Os05g13790, LOC_Os05g23620, LOC_Os01g65780, LOC_Os11g14190, LOC_Os04g42000, LOC_Os06g37620, LOC_Os01g08970, LOC_Os03g17120, LOC_Os05g12680, LOC_Os03g14590, LOC_Os02g44320, LOC_Os01g66840, LOC_Os01g06590, LOC_Os02g44630, LOC_Os06g41770, LOC_Os03g19560, LOC_Os09g21689, LOC_Os01g65330, LOC_Os06g48600, LOC_Os07g12890, LOC_Os01g17190, LOC_Os05g34830,
LOC_Os03g18130, LOC_Os03g58140, LOC_Os12g08280, LOC_Os06g48040, LOC_Os02g13960, LOC_Os11g10480, LOC_Os02g37180, LOC_Os10g36650, LOC_Os05g48390, LOC_Os01g11414, LOC_Os10g41940, LOC_Os04g44400, LOC_Os04g49370, LOC_Os10g25680, LOC_Os03g60740, LOC_Os04g46480, LOC_Os02g36974, LOC_Os05g45490, LOC_Os04g45910, LOC_Os01g70950, LOC_Os04g56290, LOC_Os04g19960, LOC_Os12g32250, LOC_Os10g39920, LOC_Os03g41200,
LOC_Os02g44500, LOC_Os04g01950, LOC_Os02g47210, LOC_Os09g38060, LOC_Os01g68810, LOC_Os03g14250, LOC_Os04g02354, LOC_Os01g67000, LOC_Os06g16919, LOC_Os02g47190, LOC_Os01g62584, LOC_Os07g48280, LOC_Os06g51150, LOC_Os10g42840, LOC_Os07g41350, LOC_Os02g11020, LOC_Os02g06520, LOC_Os03g49430, LOC_Os10g33680, LOC_Os03g19240, LOC_Os12g01930, LOC_Os02g50250, LOC_Os04g31520, LOC_Os07g44280, LOC_Os06g39716,
LOC_Os06g47320, LOC_Os07g25430, LOC_Os04g51370, LOC_Os03g16860, LOC_Os01g48690, LOC_Os07g38360, LOC_Os04g49954, LOC_Os10g30870, LOC_Os06g47530, LOC_Os07g44330, LOC_Os09g05020, LOC_Os08g30770, LOC_Os11g34020, LOC_Os09g35710, LOC_Os02g36840, LOC_Os02g45780, LOC_Os01g46380, LOC_Os01g06560, LOC_Os07g37220, LOC_Os02g34250, LOC_Os06g36090, LOC_Os01g46980, LOC_Os10g14180, LOC_Os05g06270, LOC_Os12g13380,
LOC_Os07g12730, LOC_Os02g52314, LOC_Os02g08010, LOC_Os01g69910, LOC_Os06g10520, LOC_Os06g40760, LOC_Os12g42060, LOC_Os05g11600, LOC_Os01g02010, LOC_Os08g39190, LOC_Os04g44900, LOC_Os09g35970, LOC_Os08g10100, LOC_Os03g16690, LOC_Os01g03710, LOC_Os02g47450, LOC_Os04g27096, LOC_Os05g34550, LOC_Os01g24070, LOC_Os07g13270, LOC_Os07g37550, LOC_Os03g58620, LOC_Os09g11480, LOC_Os04g34170, LOC_Os05g09550,
LOC_Os04g38610, LOC_Os09g23530, LOC_Os04g57810, LOC_Os03g57050, LOC_Os07g13770, LOC_Os06g27770, LOC_Os06g44210, LOC_Os11g10510, LOC_Os06g39624, LOC_Os04g32590, LOC_Os03g32270, LOC_Os03g52370, LOC_Os01g22010, LOC_Os03g09220, LOC_Os05g34650, LOC_Os06g41840, LOC_Os03g49485, LOC_Os12g15680, LOC_Os02g42290, LOC_Os01g48444, LOC_Os04g36054, LOC_Os10g42420, LOC_Os05g49290, LOC_Os07g09010, LOC_Os09g26390,
LOC_Os03g57520, LOC_Os01g59060, LOC_Os05g38880, LOC_Os02g33000, LOC_Os03g14990, LOC_Os06g03640, LOC_Os09g10204, LOC_Os07g12390, LOC_Os08g06090, LOC_Os01g58390, LOC_Os01g27140, LOC_Os08g04630, LOC_Os04g28420, LOC_Os11g11780, LOC_Os05g41440, LOC_Os02g34270, LOC_Os10g21910, LOC_Os12g01740, LOC_Os04g54240, LOC_Os03g60419, LOC_Os08g40160, LOC_Os03g30130, LOC_Os10g38780, LOC_Os05g35650, LOC_Os03g13560,
LOC_Os03g62200, LOC_Os12g37410, LOC_Os08g36774, LOC_Os03g05750, LOC_Os02g54650, LOC_Os01g73230, LOC_Os04g32170, LOC_Os12g44310, LOC_Os09g38040, LOC_Os12g13550, LOC_Os09g23380, LOC_Os03g52630, LOC_Os06g49340, LOC_Os03g46390, LOC_Os02g58080, LOC_Os05g26840, LOC_Os01g15020, LOC_Os05g33300, LOC_Os01g42520, LOC_Os01g65370, LOC_Os01g66000, LOC_Os06g32980, LOC_Os03g22330, LOC_Os02g32250, LOC_Os03g58970,
LOC_Os01g08270, LOC_Os08g10608, LOC_Os02g08540, LOC_Os04g39010, LOC_Os03g62630, LOC_Os03g46490, LOC_Os03g41130, LOC_Os11g28480, LOC_Os02g15060, LOC_Os02g35200, LOC_Os06g50650, LOC_Os01g05960, LOC_Os02g40500, LOC_Os12g36194, LOC_Os06g10890, LOC_Os05g51754, LOC_Os10g37280, LOC_Os01g14514, LOC_Os01g50040, LOC_Os04g37580, LOC_Os09g00999, LOC_Os07g22730, LOC_Os04g47970, LOC_Os06g47620, LOC_Os05g03860,
LOC_Os12g05050, LOC_Os08g23810, LOC_Os09g20024, LOC_Os03g54920, LOC_Os03g26910, LOC_Os09g28060, LOC_Os05g39080, LOC_Os09g31260, LOC_Os07g40710, LOC_Os01g04010, LOC_Os08g42730, LOC_Os12g02080, LOC_Os11g05370, LOC_Os01g47340, LOC_Os07g48244, LOC_Os04g57400, LOC_Os03g03640, LOC_Os01g02900, LOC_Os03g54790, LOC_Os03g59180, LOC_Os12g42420, LOC_Os03g03290, LOC_Os03g08490, LOC_Os04g34600, LOC_Os01g55780,
LOC_Os05g35274, LOC_Os01g55870, LOC_Os06g22394, LOC_Os07g02090, LOC_Os10g14011, LOC_Os02g22260, LOC_Os01g09252, LOC_Os11g38800, LOC_Os01g68060, LOC_Os06g31090, LOC_Os02g33070, LOC_Os04g52890, LOC_Os09g36700, LOC_Os03g60850, LOC_Os03g04870, LOC_Os07g30760, LOC_Os09g36320, LOC_Os07g43070, LOC_Os09g19954, LOC_Os11g44940, LOC_Os11g42550, LOC_Os01g58380, LOC_Os01g62850, LOC_Os01g47660, LOC_Os07g26700,
LOC_Os04g40700, LOC_Os03g56790, LOC_Os07g43730, LOC_Os08g02690, LOC_Os09g12660, LOC_Os03g62790, LOC_Os02g50710, LOC_Os01g58024, LOC_Os12g04270, LOC_Os11g13890, LOC_Os01g71200, LOC_Os01g68770, LOC_Os10g22590, LOC_Os11g17290, LOC_Os02g32060, LOC_Os08g04250, LOC_Os05g44922, LOC_Os03g48110, LOC_Os05g50190, LOC_Os09g37120, LOC_Os12g42980, LOC_Os11g44950, LOC_Os05g36340, LOC_Os06g38764, LOC_Os01g04800,
LOC_Os02g53160, LOC_Os02g57430, LOC_Os03g38790, LOC_Os03g19680, LOC_Os04g16866, LOC_Os01g05150, LOC_Os06g04650, LOC_Os11g05240, LOC_Os03g63950, LOC_Os11g35420, LOC_Os01g42980, LOC_Os06g41120, LOC_Os10g03440, LOC_Os01g53350, LOC_Os03g18590, LOC_Os03g02685, LOC_Os09g39430, LOC_Os03g16670, LOC_Os05g13940, LOC_Os05g33210, LOC_Os05g27950, LOC_Os03g18850, LOC_Os03g49464, LOC_Os04g03164, LOC_Os04g49748,
LOC_Os05g46830, LOC_Os06g01500, LOC_Os04g54564, LOC_Os08g39500, LOC_Os01g42410, LOC_Os03g22010, LOC_Os05g37950, LOC_Os05g38710, LOC_Os03g04570, LOC_Os03g30430, LOC_Os12g38360, LOC_Os03g61960, LOC_Os05g04680, LOC_Os01g48910, LOC_Os05g10650, LOC_Os06g22870, LOC_Os03g51390, LOC_Os04g35290, LOC_Os01g03980, LOC_Os05g02060, LOC_Os10g04520, LOC_Os10g06580, LOC_Os07g09630, LOC_Os12g08770, LOC_Os02g12480,
LOC_Os05g33290, LOC_Os01g70180, LOC_Os08g02996, LOC_Os10g31780, LOC_Os03g60509, LOC_Os11g43970, LOC_Os09g17740, LOC_Os12g21710, LOC_Os06g49780, LOC_Os12g40560, LOC_Os10g32680, LOC_Os08g14440, LOC_Os03g60900, LOC_Os03g16700, LOC_Os02g46640, LOC_Os09g06719, LOC_Os03g17070, LOC_Os04g54810, LOC_Os03g07150, LOC_Os07g01904, LOC_Os07g39470, LOC_Os04g28100, LOC_Os07g46852, LOC_Os03g63900, LOC_Os02g52170,
LOC_Os11g05860, LOC_Os09g20000, LOC_Os02g50350, LOC_Os06g01630, LOC_Os01g47330, LOC_Os01g59440, LOC_Os04g57310, LOC_Os10g31460, LOC_Os04g37904, LOC_Os09g32840, LOC_Os02g33820, LOC_Os06g39708, LOC_Os01g57960, LOC_Os02g06720, LOC_Os07g39350, LOC_Os06g46900, LOC_Os03g03370, LOC_Os09g25500, LOC_Os04g01570, LOC_Os04g32370, LOC_Os06g17390, LOC_Os12g06180, LOC_Os07g26550, LOC_Os08g02030, LOC_Os07g46480,
LOC_Os11g41140, LOC_Os08g05940, LOC_Os02g56020, LOC_Os02g51740, LOC_Os05g39670, LOC_Os02g38392, LOC_Os01g38580, LOC_Os11g02350, LOC_Os08g25590, LOC_Os03g32580, LOC_Os01g35040, LOC_Os03g34040, LOC_Os09g11450, LOC_Os03g44560, LOC_Os11g05780, LOC_Os10g26150, LOC_Os02g10480, LOC_Os05g48620, LOC_Os08g04800, LOC_Os03g56820, LOC_Os07g06950, LOC_Os09g39540, LOC_Os02g50810, LOC_Os04g38390, LOC_Os05g05110,
LOC_Os10g42710, LOC_Os05g43360, LOC_Os08g16830, LOC_Os02g06430, LOC_Os09g19920, LOC_Os03g17990, LOC_Os03g22420, LOC_Os02g53040, LOC_Os02g48610, LOC_Os01g73620, LOC_Os03g32314, LOC_Os12g08730, LOC_Os04g53606, LOC_Os12g38100, LOC_Os09g26400, LOC_Os07g10770, LOC_Os01g51290, LOC_Os01g03190, LOC_Os05g37120, LOC_Os07g39070, LOC_Os07g08890, LOC_Os03g29184, LOC_Os12g24490, LOC_Os04g54830, LOC_Os08g41730,
LOC_Os02g24080, LOC_Os08g14570, LOC_Os02g48900, LOC_Os04g37430, LOC_Os05g02760, LOC_Os01g15350, LOC_Os08g36920, LOC_Os01g68320, LOC_Os03g30570, LOC_Os01g43710, LOC_Os03g22820, LOC_Os07g01660, LOC_Os10g30610, LOC_Os06g19690, LOC_Os01g63820, LOC_Os06g43810, LOC_Os02g12610, LOC_Os04g55159, LOC_Os11g43990, LOC_Os02g08230, LOC_Os05g09440, LOC_Os01g51120, LOC_Os01g72710, LOC_Os06g11450, LOC_Os03g39610,
LOC_Os04g44510, LOC_Os06g01680, LOC_Os06g14490, LOC_Os04g44470, LOC_Os05g47980, LOC_Os02g56280, LOC_Os04g33990, LOC_Os11g06720, LOC_Os06g06770, LOC_Os03g59225, LOC_Os01g01369, LOC_Os03g15080, LOC_Os05g41900, LOC_Os04g39080, LOC_Os07g37250, LOC_Os06g39344, LOC_Os08g04470, LOC_Os04g35790, LOC_Os04g55860, LOC_Os05g35260, LOC_Os06g05010, LOC_Os09g37230, LOC_Os06g06360, LOC_Os04g46400, LOC_Os02g47610,
LOC_Os02g15870, LOC_Os04g54430, LOC_Os07g31390, LOC_Os01g73880, LOC_Os08g17160, LOC_Os07g46390, LOC_Os03g17470, LOC_Os06g46435, LOC_Os01g69100, LOC_Os01g64470, LOC_Os02g03610, LOC_Os02g24614, LOC_Os02g53750, LOC_Os10g40590, LOC_Os05g02880, LOC_Os03g11310, LOC_Os05g13970, LOC_Os03g17700, LOC_Os03g16470, LOC_Os02g03130, LOC_Os03g01360, LOC_Os01g42880, LOC_Os01g21180, LOC_Os01g01080, LOC_Os07g48820,
LOC_Os03g21270, LOC_Os02g10200, LOC_Os10g05660, LOC_Os01g05490, LOC_Os05g02130, LOC_Os02g06920, LOC_Os05g51160, LOC_Os02g46962, LOC_Os03g05290, LOC_Os01g67090, LOC_Os04g50790, LOC_Os11g25860, LOC_Os02g13130, LOC_Os10g26660, LOC_Os01g14440, LOC_Os01g11480, LOC_Os03g09880, LOC_Os02g46030, LOC_Os10g37670, LOC_Os01g47070, LOC_Os09g28370, LOC_Os04g17660, LOC_Os09g34140, LOC_Os01g71050, LOC_Os08g09250,
LOC_Os05g33240, LOC_Os03g63480, LOC_Os06g05080, LOC_Os02g21460, LOC_Os10g42690, LOC_Os08g09010, LOC_Os01g45250, LOC_Os01g56680, LOC_Os01g70020, LOC_Os08g37130, LOC_Os09g36860, LOC_Os05g40300, LOC_Os10g37240, LOC_Os03g02160, LOC_Os12g28590, LOC_Os01g56880, LOC_Os10g37180, LOC_Os07g35390, LOC_Os04g33920, LOC_Os03g25050, LOC_Os02g45660, LOC_Os09g24580, LOC_Os06g42790, LOC_Os09g38920, LOC_Os04g44320,
LOC_Os03g21030, LOC_Os06g43190, LOC_Os08g43370, LOC_Os06g12630, LOC_Os02g10520, LOC_Os10g11022, LOC_Os01g47490, LOC_Os11g44870, LOC_Os06g35770, LOC_Os03g03450, LOC_Os10g39770, LOC_Os04g40410, LOC_Os03g15780, LOC_Os09g28160, LOC_Os11g29700, LOC_Os03g08430, LOC_Os08g39300, LOC_Os07g39620, LOC_Os07g33650, LOC_Os05g12481, LOC_Os01g43080, LOC_Os03g59170, LOC_Os01g04450, LOC_Os05g39260, LOC_Os02g48710,
LOC_Os03g53650, LOC_Os01g04330, LOC_Os02g33080, LOC_Os06g46950, LOC_Os01g50010, LOC_Os12g02300, LOC_Os12g07220, LOC_Os02g21890, LOC_Os01g03690, LOC_Os11g06934, LOC_Os09g22505, LOC_Os01g37980, LOC_Os01g50030

Plant Ontology: PO:0025259
